AME1
Saccharomyces cerevisiae, YeastEnrichr library PPI Hubs BioGRID 2018

Set type: interaction partners of the named gene

Genes (57):
- MCM22 (Mcm22p)
- MCM21 (Mcm21p)
- MHF2 (Mhf2p)
- SPC105 (kinetochore-microtubule binding complex subunit SPC105)
- HHF1 (histone H4)
- SET2 (histone methyltransferase SET2)
- CCR4 (CCR4-NOT core exoribonuclease subunit CCR4)
- CDC3 (septin CDC3)
- RPT6 (proteasome regulatory particle base subunit RPT6)
- SSB2 (Hsp70 family ATPase SSB2)
- DSN1 (MIND complex subunit DSN1)
- KRE28 (Kre28p)
- PUF3 (mRNA-binding protein PUF3)
- CHL4 (Chl4p)
- END3 (End3p)
- MPS1 (serine/threonine/tyrosine protein kinase MPS1)
- NAB2 (mRNA-binding protein NAB2)
- NOT3 (CCR4-NOT core subunit NOT3)
- MCM16 (Mcm16p)
- ISW1 (chromatin-remodeling ATPase ISW1)
- PSH1 (ubiquitin-protein ligase PSH1)
- GIM3 (tubulin-binding prefolding complex subunit GIM3)
- MIF2 (Mif2p)
- RPT3 (proteasome regulatory particle base subunit RPT3)
- PAC1 (Pac1p)
- HHT2 (histone H3)
- PCL1 (Pcl1p)
- IML3 (Iml3p)
- HHT1 (histone H3)
- HHF2 (histone H4)
- MPT5 (Mpt5p)
- SPC24 (kinetochore-associated Ndc80 complex subunit SPC24)
- SIR4 (chromatin-silencing protein SIR4)
- NUF2 (kinetochore-associated Ndc80 complex subunit NUF2)
- CNN1 (centromere-binding protein CNN1)
- HTB2 (histone H2B)
- NNF1 (MIND complex subunit NNF1)
- NKP2 (Nkp2p)
- DHH1 (DExD/H-box ATP-dependent RNA helicase DHH1)
- PGD1 (Pgd1p)
- NKP1 (Nkp1p)
- NBP1 (Nbp1p)
- MHF1 (Mhf1p)
- PHO85 (cyclin-dependent serine/threonine-protein kinase PHO85)
- CTF3 (Ctf3p)
- HTA1 (histone H2A)
- HSK3 (Hsk3p)
- CTF19 (Ctf19p)
- TSC11 (TORC2 complex subunit TSC11)
- CSE4 (centromeric DNA-binding histone H3-like protein CSE4)
- OKP1 (Okp1p)
- YBP2 (Ybp2p)
- YAP1 (DNA-binding transcription factor YAP1)
- KIN3 (serine/threonine protein kinase KIN3)
- VAB2 (Vab2p)
- MTW1 (MIND complex subunit MTW1)
- NSL1 (MIND complex subunit NSL1)
